Organism: Homo sapiens
Source: Probes & Drugs

Targets (5):
- ALDH1A1 (aldehyde dehydrogenase 1 family member A1): biochemical pActivity 4.45
- HPGD (15-hydroxyprostaglandin dehydrogenase): biochemical pActivity 4.75
- PTGS1 (prostaglandin-endoperoxide synthase 1): inhibitor
- PTGS2 (prostaglandin-endoperoxide synthase 2): inhibitor
- KDM4E (lysine demethylase 4E): biochemical pActivity 4.55

Compound: SALSALATE
